Phenotype: Hereditary nonpolyposis colorectal carcinoma
Species: Homo sapiens
Database: Human Phenotype Ontology gene annotations
Identifier: HP:0006716
Parent terms: is a Gastrointestinal carcinoma; is a Neoplasm of the large intestine

Genes with this phenotype in their diseases (35):
- AKT1 (AKT serine/threonine kinase 1): colorectal cancer (OMIM:114500)
- APC (APC regulator of Wnt signaling pathway): colorectal cancer (OMIM:114500)
- AURKA (aurora kinase A): colorectal cancer (OMIM:114500)
- AXIN2 (axin 2): colorectal cancer (OMIM:114500)
- BAX (BCL2 associated X, apoptosis regulator): colorectal cancer (OMIM:114500)
- BRAF (B-Raf proto-oncogene, serine/threonine kinase): colorectal cancer (OMIM:114500)
- BUB1 (BUB1 mitotic checkpoint serine/threonine kinase): colorectal cancer (OMIM:114500)
- BUB1B (BUB1 mitotic checkpoint serine/threonine kinase B): colorectal cancer (OMIM:114500)
- CCND1 (cyclin D1): colorectal cancer (OMIM:114500)
- CTNNB1 (catenin beta 1): colorectal cancer (OMIM:114500)
- DCC (DCC netrin 1 receptor): colorectal cancer (OMIM:114500)
- DLC1 (DLC1 Rho GTPase activating protein): colorectal cancer (OMIM:114500)
- EP300 (EP300 lysine acetyltransferase): colorectal cancer (OMIM:114500)
- EPCAM (epithelial cell adhesion molecule): Lynch syndrome 8 (OMIM:613244)
- FGFR3 (fibroblast growth factor receptor 3): colorectal cancer (OMIM:114500)
- FLCN (folliculin): colorectal cancer (OMIM:114500)
- MCC (MCC regulator of Wnt signaling pathway): colorectal cancer (OMIM:114500)
- MLH1 (mutL homolog 1): Lynch syndrome 2 (OMIM:609310)
- MLH3 (mutL homolog 3): colorectal cancer (OMIM:114500); colorectal cancer, hereditary nonpolyposis, type 7 (OMIM:614385)
- MSH2 (mutS homolog 2): Lynch syndrome 1 (OMIM:120435)
- MSH6 (mutS homolog 6): Lynch syndrome 5 (OMIM:614350)
- NRAS (NRAS proto-oncogene, GTPase): colorectal cancer (OMIM:114500)
- PDGFRL (platelet derived growth factor receptor like): colorectal cancer (OMIM:114500)
- PIK3CA (phosphatidylinositol-4,5-bisphosphate 3-kinase catalytic subunit alpha): colorectal cancer (OMIM:114500)
- PLA2G2A (phospholipase A2 group IIA): colorectal cancer (OMIM:114500)
- PMS1 (PMS1 homolog 1, mismatch repair system component): Lynch syndrome 1 (OMIM:120435)
- PMS2 (PMS1 homolog 2, mismatch repair system component): Lynch syndrome 4 (OMIM:614337)
- POLD1 (DNA polymerase delta 1, catalytic subunit): POLD1-related polyposis and colorectal cancer syndrome (OMIM:612591)
- PTPN12 (protein tyrosine phosphatase non-receptor type 12): colorectal cancer (OMIM:114500)
- PTPRJ (protein tyrosine phosphatase receptor type J): colorectal cancer (OMIM:114500)
- RAD54B (RAD54 homolog B): colorectal cancer (OMIM:114500)
- SRC (SRC proto-oncogene, non-receptor tyrosine kinase): colorectal cancer (OMIM:114500)
- TGFBR2 (transforming growth factor beta receptor 2): hereditary nonpolyposis colorectal cancer type 6 (OMIM:614331)
- TLR2 (toll like receptor 2): colorectal cancer (OMIM:114500)
- TP53 (tumor protein p53): colorectal cancer (OMIM:114500)
